Organism: Homo sapiens
Source: Harmonizome dataset CCLE Cell Line Gene Expression Profiles
Set type: cell line
Association: gene-cell line associations by differential expression of gene across cell lines
Measurement: gene expression by microarray

High expression (186):
MRPS17, WFDC12, EGFR, SPECC1L, WNT3, HCG9, ANXA2P3, FIGNL1, PSPH, MAVS, WFDC5, NIPSNAP2, PI3, ANGPTL7, SEC61G, BORA, MIF, L3MBTL1, ALPP, PRMT8, LINC01618, TIMM10, NDFIP2, TCFL5, IFNA2,
SLC47A2, PHKG2, ARFGEF2, CABIN1, DBF4B, RPTN, THOC1, SPMIP3, LANCL2, CDSN, NPAS1, TREML3P, PSME3IP1, GPC1, USP14, KRTDAP, LCE3D, KRT14, ERCC2, FTH1, PCED1A, BBS2, SLC12A3, MIR4500HG, COMMD10,
SLURP1, RNF26, CLCN1, CLEC4G, HIBADH, MYF5, KRT36, PYROXD2, ATG12, NUP93, TSSK1B, IDH3B, CDIPT, MRPL40, NAXD, INTS4P1, ALOX12B, OR1F2P, C11orf42, SACK1D, INPP5E, NGF, TNNT2, LOC151484, SMAD6,
OSER1, LINC00470, DDT, HEYL, LOC285593, SPINK7, ZNF80, CYP24A1, WDR93, LINC02877, YES1, GARIN1A, AP5S1, CDKN3, FMO4, KRT33B, PJVK, OLFML2A, SEPTIN4, SLX4IP, AURKA, CFAP52, SERPINB13, CEBPB, CC2D2B,
RYR1, VWA7, MYL12B, SPRR1B, LOC100506558, OAZ2, GTF3C3, TEX26-AS1, VPS35, MCMDC2, ZNF713, ZFP64, DRC3, SLC2A11, ZNF221, SBSN, UBE2L3, SHANK1, KRT72, GPR27, GNAS-AS1, ATG14, LY6K, ZNF133, ZNF804A,
RPS20, PTGR1, SYCP2, ACTC1, SFTA1P, SNAPC1, TRADD, LAMC3, TRAV22, LOC253044, FRMD8P1, BRD7, CCDC102A, NDC80, SYCE2, LOC284395, SERPINB3, SOST, TMEM255A, ALDH3B1, IFT52, ATP6V1E1, CGREF1, ACTRT2, FOXN1,
FKBP2, MIR1-1HG, PSAPL1, MMP27, ZCRB1, RBP4, HPSE, NEURL1, NMRAL2P, ARTN, ZNF785, CAVIN2, CRYBB3, FOXB1, HES5, SCGB1A1, LYZL4, CLCA1, YDJC, PALS1, ASPDH, NOTCH3, ASB12, BDKRB1, FTL,
HYI, SH2B1, TEX36, SRXN1, CCL19, CXCL13, LOC100268168, HCN1, IL18, ATXN3L, PCAT4

Low expression (184):
RRH, KEL, AAMP, MAIP1, ARL5B, ORC2, NFRKB, LOC283887, RWDD2B, DOT1L, ZFR2, GABRB1, PIKFYVE, CIAO1, TJAP1, CREB1, UROC1, NUDT13, NUP155, FAM186B, FASTKD2, PNKD, C2orf69, OPN1SW, FAAP100,
SIGLEC10, DISC1, TRIM26, ZBED4, TMEM151B, MCM3AP, AFF2, DIP2A, KCTD18, TAF7L, PMCHL2, ARIH2, CPNE9, SLC25A20, IL2RB, AQP4-AS1, RPE, CHST1, C9orf85, BRD1, PPP6R2, NFKBIE, ZNF587B, LOC645188, CEPT1,
TAS2R41, ALS2, TBCCD1, NDUFS1, ABHD17B, HCG18, ACTG2, XRCC5, SPTY2D1, WDR12, RFK, PTAR1, MCEMP1, POM121L2, MYH13, DNALI1, CYP4Z1, CUL2, SYNE3, SMC5, THUMPD1, TMEM50B, ENDOU, PHF2P1, PLGRKT,
SCO2, PIGH, TATDN2, MAD2L1BP, C1QTNF6, IFNAR1, CYP17A1, SFXN2, METTL21A, AMH, NDUFB3, RANBP2, ATXN8OS, MYCBPAP, RBM23, DLG2, SPMIP9, TRIM27, KHDC3L, ERCC6, CCDC27, DSCR8, WFDC9, AOAH, FCGBP,
E4F1, HCAR1, PRSS55, TRAK2, ATP8A2, RPL37A, CCDC81, LINC00528, CHMP4A, CDC37L1, P4HTM, NUDT4, MLLT10, TRPM6, MAOB, RTN4IP1, NIF3L1, PABIR1, MTHFD1L, ZNF2, STARD7, MBLAC1, CFLAR, TBL1X, IGHV3-9,
CHRNG, LOC100506999, TUBGCP6, BRPF3, TYW2, SLX9, PPIL3, ARPC2, MAT1A, TRABD, IGHV1-2, OSGEP, LRRC45, ACTL10, SUMO1, PIP, ACTN3, BCDIN3D, CRYBA4, PMM2, FAM9A, GPIHBP1, UBE2J1, WNT9B, HYCC2,
FXN, SERP1, GCAT, DCP1B, LBX1, DCAF11, GAPDHS, CRELD2, NIFK, TRAV12-1, ZFAND5, PTP4A1, GPR75, VARS1, SBF1, INA, ZNF596, ACKR5, ZNF324B, DSCR4, CHADL, ST7L, MRPL42, GMEB1, SCAF4,
LOC286178, GPBAR1, SEMA5B, AKNA, ESRRB, POU3F3, PPY2P, RBM3, DNAJC17

Gene set: KYSE520
disease: carcinoma, squamous cell (Cell Line Ontology, CLO_0007136)
